# SC-7230 (ATM)

Organism: Homo sapiens
Source: Harmonizome dataset NURSA Protein Complexes
Set type: protein complex
Association: protein-protein complex associations by identification of protein in complex recovered using IP-MS
Measurement: protein complex by immuno-precipitation followed by mass spectrometry

Genes (16):
AASDH, ATM, DCD, EEF1A1, HSPA8, KIF21A, PCBP1, RUVBL1, SGCZ, SNX25, SRSF7, TOP2A, TPD52L2, TUBA4A, TUBB, ZNF728
